Organism: Homo sapiens
Source: Harmonizome dataset Reactome Pathways 2014
Set type: pathway

Genes (26):
ATP6V0A1, ATP6V1B2, ATP6V0D1, ATP6V1B1, ATP6V1G1, ATP6V0D2, ATP6V1A, ATP6V0C, ATP6V0A2, ATP6V1C1, ATP6AP1, ATP6V0E2, ATP6V1H, INS, ATP6V1G3, ATP6V1E1, TCIRG1, ATP6V0B, ATP6V1E2, ATP6V1D, ATP6V1C2, ATP6V1F, INSR, ATP6V0A4, ATP6V1G2,
ATP6V0E1

Set: Insulin receptor recycling
The process that results in the return of an insulin receptor to an active state at the plasma membrane. An active state is when the receptor is ready to receive an insulin signal. Internalized insulin receptors can be recycled to the plasma membrane or sorted to lysosomes for protein degradation. (Gene Ontology, GO_0038020)
Link: http://www.reactome.org/PathwayBrowser/#/R-HSA-77387
